Organism: Homo sapiens
Source: miEAA, miRTarBase mature

microRNAs (8):
- hsa-miR-4711-3p
- hsa-miR-216b-3p
- hsa-miR-483-3p
- hsa-miR-6768-5p
- hsa-miR-7974
- hsa-miR-4438
- hsa-miR-6788-3p
- hsa-miR-193b-3p

microRNA set: C7orf26
